Organism: Gallus gallus
Source: Gene Ontology annotations
Aspect: molecular function
Evidence codes: IEA electronic annotation

Genes annotated directly (2):
- BLM (Bloom syndrome RecQ like helicase): enables, IEA
- WRN (Werner syndrome RecQ like helicase): enables, IEA

GO term: telomeric G-quadruplex DNA binding
Binding to telomeric G-quadruplex DNA structures, in which groups of four guanines adopt a flat, cyclic Hoogsteen hydrogen-bonding arrangement known as a guanine tetrad. The stacking of guanine tetrads results in G-quadruplex DNA structures in telomeres.
Identifier: GO:0061849
Parent terms: is a telomeric repeat DNA binding; is a G-quadruplex DNA binding
